Organism: Homo sapiens
Source: Harmonizome dataset GO Cellular Component Annotations 2025
Set type: cellular component
Association: gene-cellular component associations from curated gene annotations
Measurement: association by literature curation

Genes (180):
ANG, ATM, AURKC, BANF1, BANF2, BAZ1A, BIRC5, BLM, BMS1, BOP1, BRCA1, BRD4, BRIX1, BRME1, BYSL, C14orf39, C1orf146, CCDC137, CCDC86, CDCA2, CDCA5, CDYL, CENPB, CENPE, CENPH,
CHAMP1, CHD1, CIP2A, CLOCK, CNTD1, CTCF, CTCFL, DDX18, DDX27, DDX56, DNAJC5, DNTTIP1, DNTTIP2, DYRK1B, EBNA1BP2, EEF1AKMT3, ELL3, EMG1, EMX1, ESCO1, ESCO2, ESRRB, ETV4, EXOSC8, EXOSC9,
EZH2, FAAP20, FAM9B, FANCD2, FANCE, FIGNL1, FMR1, FSAF1, FTSJ3, GET4, GNL3, GTF2B, H1-10, H1-5, HDAC8, HID1, HMGA2, HMGB1, HMGB2, HNRNPU, HORMAD1, HORMAD2, HOXA13, HP1BP3, HSF2BP,
INTS7, JUN, KAT7, KAT8, KCNN4, KMT5A, KRR1, L3MBTL1, LIG4, LLPH, LRIF1, MACROH2A1, MAD2L2, MDC1, MEI4, MKI67, MLH1, MPHOSPH10, MSH4, MYCL, NCAPD2, NCAPG, NIFK, NOC2L, NOL7,
NOL8, PBRM1, PDS5A, PDS5B, PES1, PIN4, PINX1, PMEPA1, POLGARF, POLR1A, POLR1B, PPP1R7, PRR19, PUM3, RAB33B, RAD21, RAD21L1, RAD51, RAD51AP1, RBL2, RBM34, RCC1, REC114, RECQL, RECQL4,
RECQL5, REPIN1, RHNO1, RMI1, RMI2, RPF2, RRAD, RRP1B, RSL1D1, SELENOO, SERPINA2, SETD2, SETD7, SETMAR, SETX, SHLD1, SHLD2, SHLD3, SHOC1, SIRT2, SMARCA5, SMARCE1, SMC1A, SMC3, SMC5,
SMC6, SPATA22, SPIDR, SPO11, STAG2, SURF6, SYCE1, SYCE2, SYCE3, SYCP1, TERF2IP, TEX11, TEX12, TOP1, TOP2A, TOP3A, TOPBP1, TP53TG5, TRIP13, TWNK, UTP4, UTP6, UVSSA, WAPL, WRN,
XNDC1N, XRCC4, ZFX, ZNF202, ZNF276

Gene set: chromosome
A structure composed of a very long molecule of DNA and associated proteins (e.g. histones) that carries hereditary information. (Gene Ontology, GO_0005694)
Link: http://amigo.geneontology.org/amigo/term/GO:0005694
